Phenotype: Seizure (part 3 of 7)
Species: Homo sapiens
Database: Human Phenotype Ontology gene annotations
Description: A seizure is an intermittent abnormality of nervous system physiology characterized by a transient occurrence of signs and/or symptoms due to abnormal excessive or synchronous neuronal activity in the brain.
Identifier: HP:0001250
Synonyms: Epileptic seizure; Seizures
Parent terms: is a Abnormal nervous system physiology
Child terms with annotated genes: Bilateral tonic-clonic seizure (437); Status epilepticus (230); Generalized-onset seizure (403); Focal-onset seizure (389); Symptomatic seizures (40); Dialeptic seizure (277); Reflex seizure (26); Motor seizure (502); Nocturnal seizures (22); Neonatal seizure (12); Infection-related seizure (172); Non-motor seizure (221)

Genes with this phenotype in their diseases, continued:
- FLVCR2: proliferative vasculopathy and hydranencephaly-hydrocephaly syndrome (OMIM:225790)
- FMR1: fragile X syndrome (OMIM:300624); Fragile X syndrome (ORPHA:908, occasional)
- FOLR1: neurodegenerative syndrome due to cerebral folate transport deficiency (OMIM:613068)
- FOSL2: aplasia cutis-enamel dysplasia syndrome (OMIM:620789, 2/8)
- FOXA2: Combined pituitary hormone deficiencies, genetic forms (ORPHA:95494, very rare)
- FOXG1: FOXG1 disorder (OMIM:613454, 8/10); Non-specific early-onset epileptic encephalopathy (ORPHA:442835, frequent); FOXG1 syndrome due to 14q12 microdeletion (ORPHA:261144, frequent)
- FOXH1: Semilobar holoprosencephaly (ORPHA:220386, frequent); Microform holoprosencephaly (ORPHA:280200, occasional); Midline interhemispheric variant of holoprosencephaly (ORPHA:93926, frequent); 2 more
- FOXP1: FOXP1 Syndrome (ORPHA:391372, occasional)
- FOXP3 (forkhead box P3): immune dysregulation-polyendocrinopathy-enteropathy-X-linked syndrome (OMIM:304790, 12/88)
- FOXRED1: mitochondrial complex I deficiency, nuclear type 19 (OMIM:618241)
- FRA10AC1: neurodevelopmental disorder with growth retardation, dysmorphic facies, and corpus callosum abnormalities (OMIM:620113, 1/5)
- FRA16E: chromosome 16p12.1 deletion syndrome (OMIM:136570, 8/22)
- FRAS1: Fraser syndrome 1 (OMIM:219000, 1/2)
- FRG1 (FSHD region gene 1): facioscapulohumeral muscular dystrophy 1 (OMIM:158900); Facioscapulohumeral dystrophy (ORPHA:269, occasional)
- FRMD5: neurodevelopmental disorder with eye movement abnormalities and ataxia (OMIM:620094, 5/8)
- FRMPD4: intellectual developmental disorder, X-linked 104 (OMIM:300983, 3/10)
- FRYL: Pan-Chung-Bellen syndrome (OMIM:621049, 1/12)
- FTH1: neurodegeneration with brain iron accumulation 9 (OMIM:620669, 3/5)
- FTO: lethal polymalformative syndrome, Boissel type (OMIM:612938, 3/8)
- FTSJ1: intellectual developmental disorder, X-linked 9 (OMIM:309549, occasional)
- FUCA1: Fucosidosis (ORPHA:349, frequent); fucosidosis (OMIM:230000)
- FUT8: congenital disorder of glycosylation with defective fucosylation 1 (OMIM:618005, 3/3)
- FXYD2: renal hypomagnesemia 2 (OMIM:154020)
- FZR1: Non-specific early-onset epileptic encephalopathy (ORPHA:442835, frequent)
- GABBR1 (gamma-aminobutyric acid type B receptor subunit 1): neurodevelopmental disorder with language delay and variable cognitive abnormalities (OMIM:620502, 1/4)
- GABBR2 (gamma-aminobutyric acid type B receptor subunit 2): Non-specific early-onset epileptic encephalopathy (ORPHA:442835, frequent); Atypical Rett syndrome (ORPHA:3095, very frequent)
- GABRA2: Non-specific early-onset epileptic encephalopathy (ORPHA:442835, frequent); developmental and epileptic encephalopathy, 78 (OMIM:618557, 5/5)
- GABRA5: Non-specific early-onset epileptic encephalopathy (ORPHA:442835, frequent); developmental and epileptic encephalopathy, 79 (OMIM:618559, 2/2)
- GABRB1: developmental and epileptic encephalopathy, 45 (OMIM:617153, 1/1)
- GABRB2: developmental and epileptic encephalopathy 92 (OMIM:617829, 11/11); Non-specific early-onset epileptic encephalopathy (ORPHA:442835, frequent)
- GABRD: 1p36 deletion syndrome (ORPHA:1606, frequent)
- GABRG2: Non-specific early-onset epileptic encephalopathy (ORPHA:442835, frequent)
- GALC: Late-infantile/juvenile Krabbe disease (ORPHA:206443, occasional); Infantile Krabbe disease (ORPHA:206436, occasional); Krabbe disease (OMIM:245200)
- GALK1 (galactokinase 1): Galactokinase deficiency (ORPHA:79237, very rare)
- GALNT2: congenital disorder of glycosylation, type iit (OMIM:618885, 6/7)
- GALT: Classic galactosemia (ORPHA:79239, occasional)
- GAMT (guanidinoacetate N-methyltransferase): Guanidinoacetate methyltransferase deficiency (ORPHA:382, very frequent); guanidinoacetate methyltransferase deficiency (OMIM:612736, 11/15)
- GAS1 (growth arrest specific 1): Semilobar holoprosencephaly (ORPHA:220386, frequent); Microform holoprosencephaly (ORPHA:280200, occasional); Midline interhemispheric variant of holoprosencephaly (ORPHA:93926, frequent); 2 more
- GATA4: 8p23.1 microdeletion syndrome (ORPHA:251071, frequent)
- GATA6 (GATA binding protein 6): heart defects, congenital, and other congenital anomalies (OMIM:600001, occasional); Pancreatic hypoplasia-diabetes-congenital heart disease syndrome (ORPHA:2255, occasional)
- GATM: L-Arginine:glycine amidinotransferase deficiency (ORPHA:35704, occasional)
- GBA1: Gaucher disease type 3 (ORPHA:77261, frequent); Gaucher disease type 2 (ORPHA:77260, frequent); Fetal Gaucher disease (ORPHA:85212, occasional); 4 more
- GCDH: Glutaryl-CoA dehydrogenase deficiency (ORPHA:25, occasional); glutaryl-CoA dehydrogenase deficiency (OMIM:231670, 21/60)
- GCH1: GTP cyclohydrolase I deficiency with hyperphenylalaninemia (OMIM:233910, 1/1)
- GCK: Congenital glucokinase-related hyperinsulinism (ORPHA:79299, frequent)
- GCSH: multiple mitochondrial dysfunctions syndrome 7 (OMIM:620423, 4/4)
- GDF2: Hereditary hemorrhagic telangiectasia (ORPHA:774, occasional)
- GDF6: Leber congenital amaurosis (ORPHA:65, frequent)
- GDNF: Congenital central hypoventilation syndrome (ORPHA:661, occasional)
- GEMIN4: neurodevelopmental disorder with microcephaly, cataracts, and renal abnormalities (OMIM:617913, 3/3)
- GFAP: Alexander disease (OMIM:203450); Alexander disease type I (ORPHA:363717, frequent)
- GFM1: Hepatoencephalopathy due to combined oxidative phosphorylation defect type 1 (ORPHA:137681, frequent); hepatoencephalopathy due to combined oxidative phosphorylation defect type 1 (OMIM:609060)
- GFM2: Combined oxidative phosphorylation defect type 39 (ORPHA:565624, occasional)
- GGT1: Gamma-glutamyl transpeptidase deficiency (ORPHA:33573, occasional)
- GJA1: Oculodentodigital dysplasia (ORPHA:2710, frequent); Autosomal dominant palmoplantar keratoderma and congenital alopecia (ORPHA:1010, very rare); oculodentodigital dysplasia (OMIM:164200)
- GJA5: chromosome 1q21.1 deletion syndrome (OMIM:612474, 5/21)
- GJA8: chromosome 1q21.1 deletion syndrome (OMIM:612474, 5/21)
- GJC2 (gap junction protein gamma 2): leukodystrophy, hypomyelinating, 2 (OMIM:608804); Autosomal recessive spastic paraplegia type 44 (ORPHA:320401, frequent); hereditary spastic paraplegia 44 (OMIM:613206, 1/3)
- GK: inborn glycerol kinase deficiency (OMIM:307030, 1/4)
- GLA: Fabry disease (ORPHA:324, occasional); Fabry disease (OMIM:301500)
- GLB1 (galactosidase beta 1): GM1 gangliosidosis type 1 (OMIM:230500, 10/115); GM1 gangliosidosis type 1 (ORPHA:79255, occasional)
- GLDC: glycine encephalopathy 1 (OMIM:605899)
- GLE1: lethal arthrogryposis-anterior horn cell disease syndrome (OMIM:611890, very rare)
- GLI2: holoprosencephaly 9 (OMIM:610829); Combined pituitary hormone deficiencies, genetic forms (ORPHA:95494, very rare); Semilobar holoprosencephaly (ORPHA:220386, frequent); 5 more
- GLI3: Greig cephalopolysyndactyly syndrome (ORPHA:380, occasional); Greig cephalopolysyndactyly syndrome (OMIM:175700, occasional); Pallister-Hall syndrome (OMIM:146510)
- GLRA1: Hereditary hyperekplexia (ORPHA:3197, occasional); hyperekplexia 1 (OMIM:149400)
- GLRB: Hereditary hyperekplexia (ORPHA:3197, occasional)
- GLRX5: spasticity-ataxia-gait anomalies syndrome (OMIM:616859)
- GLS: developmental and epileptic encephalopathy, 71 (OMIM:618328, 4/4)
- GLUL: congenital brain dysgenesis due to glutamine synthetase deficiency (OMIM:610015, 3/3)
- GLYCTK: D-glyceric aciduria (ORPHA:941, frequent); D-glyceric aciduria (OMIM:220120, 1/1)
- GM2A: GM2 gangliosidosis, AB variant (ORPHA:309246, frequent); Tay-Sachs disease AB variant (OMIM:272750)
- GMPPB: Congenital muscular dystrophy with cerebellar involvement (ORPHA:370959, occasional); Muscle-eye-brain disease (ORPHA:588, frequent); GMPPB-related limb-girdle muscular dystrophy R19 (ORPHA:363623, frequent); 3 more
- GNA11: Cutis marmorata telangiectatica congenita (ORPHA:1556, very frequent)
- GNAI1: neurodevelopmental disorder with hypotonia, impaired speech, and behavioral abnormalities (OMIM:619854, 17/23)
- GNAO1: Early infantile developmental and epileptic encephalopathy (ORPHA:1934, obligate)
- GNAQ: Sturge-Weber syndrome (ORPHA:3205, very frequent); Familial multiple nevi flammei (ORPHA:624, occasional); Sturge-Weber syndrome (OMIM:185300)
- GNAS: pseudohypoparathyroidism type 1C (OMIM:612462); pseudohypoparathyroidism type 1A (OMIM:103580)
- GNB1: intellectual developmental disorder, autosomal dominant 42 (OMIM:616973, 10/13); Global developmental delay-neuro-ophthalmological abnormalities-seizures-intellectual disability syndrome (ORPHA:488613, frequent)
- GNB2: neurodevelopmental disorder with hypotonia and dysmorphic facies (OMIM:619503, 1/12)
- GNB5 (G protein subunit beta 5): GNB5-related intellectual disability-cardiac arrhythmia syndrome (ORPHA:542306, frequent); Lodder-Merla syndrome, type 1, with impaired intellectual development and cardiac arrhythmia (OMIM:617173, 4/9); language delay and attention deficit-hyperactivity disorder/cognitive impairment with or without cardiac arrhythmia (OMIM:617182, 4/9)
- GNE: Sialuria (ORPHA:3166, very frequent); sialuria (OMIM:269921)
- GNS: mucopolysaccharidosis type 3D (OMIM:252940)
- GON7 (GON7 subunit of KEOPS complex): Galloway-Mowat syndrome (ORPHA:2065, frequent)
- GOT2: developmental and epileptic encephalopathy, 82 (OMIM:618721, 4/4)
- GP1BA: Bernard-Soulier syndrome (ORPHA:274, very rare)
- GP1BB (glycoprotein Ib platelet subunit beta): Bernard-Soulier syndrome (ORPHA:274, very rare); 22q11.2 deletion syndrome (ORPHA:567, occasional)
- GP9: Bernard-Soulier syndrome (ORPHA:274, very rare)
- GPAA1: Neurodevelopmental delay-seizures-ophthalmic anomalies-osteopenia-cerebellar atrophy syndrome (ORPHA:529665, very frequent)
- GPC3: Simpson-Golabi-Behmel syndrome (ORPHA:373, occasional)
- GPC4: Simpson-Golabi-Behmel syndrome (ORPHA:373, occasional)
- GPHN: Hereditary hyperekplexia (ORPHA:3197, occasional); hyperekplexia 1 (OMIM:149400)
- GPR101: Chromosome Xq26.3 Duplication Syndrome (OMIM:300942, 1/1)
- GPR161: Pituitary stalk interruption syndrome (ORPHA:95496, occasional)
- GPRC5B: Megalencephalic leukoencephalopathy with subcortical cysts (ORPHA:2478, frequent); megalencephalic leukoencephalopathy with subcortical cysts 3 (OMIM:620447, 3/3)
- GPSM2: Chudley-McCullough syndrome (OMIM:604213, 2/12)
- GPT2: glutamate pyruvate transaminase 2 deficiency (OMIM:616281, 5/14); Postnatal microcephaly-infantile hypotonia-spastic diplegia-dysarthria-intellectual disability syndrome (ORPHA:477673, occasional)
- GRIA1: intellectual developmental disorder, autosomal dominant 67 (OMIM:619927, 1/4); intellectual developmental disorder, autosomal recessive 76 (OMIM:619931, 1/1)
- GRIA3: X-linked intellectual disability due to GRIA3 mutations (ORPHA:364028, frequent); syndromic X-linked intellectual disability 94 (OMIM:300699, 5/11)
- GRIA4: neurodevelopmental disorder with or without seizures and gait abnormalities (OMIM:617864, 2/5)
- GRIN1: Early infantile developmental and epileptic encephalopathy (ORPHA:1934, obligate); neurodevelopmental disorder with or without hyperkinetic movements and seizures, autosomal dominant (OMIM:614254, very rare); developmental and epileptic encephalopathy 101 (OMIM:619814, 1/1)
- GRIN2A: Rolandic epilepsy-speech dyspraxia syndrome (ORPHA:163721, very frequent); Developmental and epileptic encephalopathy with spike-wave activation in sleep (ORPHA:725, very frequent); epilepsy, focal, with speech disorder and with or without impaired intellectual development (OMIM:245570, 7/8); 1 more
- GRIN2B: developmental and epileptic encephalopathy, 27 (OMIM:616139)
- GRIN2D: Non-specific early-onset epileptic encephalopathy (ORPHA:442835, frequent); developmental and epileptic encephalopathy, 46 (OMIM:617162, 2/2)
- GRM1: Autosomal recessive congenital cerebellar ataxia due to MGLUR1 deficiency (ORPHA:324262, occasional); autosomal recessive spinocerebellar ataxia 13 (OMIM:614831, 2/10)
- GRM7: Early infantile developmental and epileptic encephalopathy (ORPHA:1934, obligate); neurodevelopmental disorder with seizures, hypotonia, and brain imaging abnormalities (OMIM:618922, 11/11)
- GRN: neuronal ceroid lipofuscinosis 11 (OMIM:614706, 2/2)
- GSS: glutathione synthetase deficiency with 5-oxoprolinuria (OMIM:266130)
- GTF3C3: neurodevelopmental disorder with dysmorphic facies, brain anomalies, and seizures (OMIM:621201, 1/4)
- GTPBP1: neurodevelopmental disorder with characteristic facial and ectodermal features and tetraparesis 1 (OMIM:620888, 2/3)
- GTPBP2: Jaberi-Elahi syndrome (OMIM:617988, 12/19)
- GTPBP3: combined oxidative phosphorylation defect type 23 (OMIM:616198, 2/12); Combined oxidative phosphorylation defect type 23 (ORPHA:444013, occasional)
- GUCY2D: Leber congenital amaurosis (ORPHA:65, frequent)
- GUF1: developmental and epileptic encephalopathy, 40 (OMIM:617065)
- GYS1: Glycogen storage disease due to muscle and heart glycogen synthase deficiency (ORPHA:137625, occasional)
- GYS2: Glycogen storage disease due to hepatic glycogen synthase deficiency (ORPHA:2089, occasional); glycogen storage disorder due to hepatic glycogen synthase deficiency (OMIM:240600)
- H19: Silver-Russell syndrome due to an imprinting defect of 11p15 (ORPHA:231140, occasional)
- H3-3A: Bryant-Li-Bhoj neurodevelopmental syndrome 1 (OMIM:619720, 17/33)
- H4C3: Tessadori-van Haaften neurodevelopmental syndrome 1 (OMIM:619758, 1/3)
- H4C5: Tessadori-Van Haaften neurodevelopmental syndrome 3 (OMIM:619950, 2/17)
- HACE1: Spastic paraplegia-severe developmental delay-epilepsy syndrome (ORPHA:464282, very frequent); spastic paraplegia-severe developmental delay-epilepsy syndrome (OMIM:616756, 5/8)
- HADHA (hydroxyacyl-CoA dehydrogenase trifunctional multienzyme complex subunit alpha): Mitochondrial trifunctional protein deficiency (ORPHA:746, occasional); Long chain 3-hydroxyacyl-CoA dehydrogenase deficiency (ORPHA:5, occasional)
- HADHB: Mitochondrial trifunctional protein deficiency (ORPHA:746, occasional); mitochondrial trifunctional protein deficiency 2 (OMIM:620300, 1/1)
- HAX1: Kostmann syndrome (OMIM:610738, 2/8)
- HCCS: Microphthalmia with linear skin defects syndrome (ORPHA:2556, occasional); linear skin defects with multiple congenital anomalies 1 (OMIM:309801)
- HCFC1: methylmalonic acidemia with homocystinuria, type cblX (OMIM:309541, 9/14)
- HCN1: Non-specific early-onset epileptic encephalopathy (ORPHA:442835, frequent); generalized epilepsy with febrile seizures plus, type 10 (OMIM:618482, 19/19)
- HDAC4: 2q37 microdeletion syndrome (ORPHA:1001, frequent); 2q37 microdeletion syndrome (OMIM:600430, 2/7); neurodevelopmental disorder with central hypotonia and dysmorphic facies (OMIM:619797, 3/6)
- HDAC8: Cornelia de Lange syndrome 5 (OMIM:300882); Wilson-Turner syndrome (ORPHA:3459, occasional); Cornelia de Lange syndrome (ORPHA:199, occasional)
- HECTD4: neurodevelopmental disorder with seizures, spasticity, and complete or partial agenesis of the corpus callosum (OMIM:620250, 7/7)
- HECW2: neurodevelopmental disorder with hypotonia, seizures, and absent language (OMIM:617268, 6/7)
- HEPACAM: megalencephalic leukoencephalopathy with subcortical cysts 2A (OMIM:613925, 8/10); megalencephalic leukoencephalopathy with subcortical cysts 2B, remitting, with or without impaired intellectual development (OMIM:613926, 1/18); Macrocephaly-intellectual disability-autism syndrome (ORPHA:210548, very rare); 2 more
- HERC1: macrocephaly, dysmorphic facies, and psychomotor retardation (OMIM:617011, 1/2)
- HERC2: Prader-Willi syndrome (OMIM:176270, 31/154); developmental delay with autism spectrum disorder and gait instability (OMIM:615516, occasional)
- HESX1: Septo-optic dysplasia spectrum (ORPHA:3157, frequent); Pituitary stalk interruption syndrome (ORPHA:95496, occasional); Combined pituitary hormone deficiencies, genetic forms (ORPHA:95494, very rare); 1 more
- HEXA: Tay-Sachs disease (OMIM:272800)
- HEXB: Sandhoff disease, juvenile form (ORPHA:309162, occasional); Sandhoff disease, infantile form (ORPHA:309155, very frequent)
- HGSNAT: mucopolysaccharidosis type 3C (OMIM:252930, 2/11)
- HIBCH: 3-hydroxyisobutyryl-CoA hydrolase deficiency (OMIM:250620); Neurodegeneration due to 3-hydroxyisobutyryl-CoA hydrolase deficiency (ORPHA:88639, frequent)
- HIC1: Miller-Dieker syndrome (ORPHA:531, very frequent)
- HIRA: 22q11.2 deletion syndrome (ORPHA:567, occasional)
- HIVEP2: intellectual developmental disorder, autosomal dominant 43 (OMIM:616977, 2/13)
- HLA-B: Takayasu arteritis (ORPHA:3287, frequent); Behçet disease (ORPHA:117, occasional)
- HLA-DPA1: Granulomatosis with polyangiitis (ORPHA:900, occasional)
- HLA-DPB1: Granulomatosis with polyangiitis (ORPHA:900, occasional)
- HLA-DQA1 (major histocompatibility complex, class II, DQ alpha 1): celiac disease (OMIM:212750)
- HLA-DQB1: celiac disease (OMIM:212750)
- HLA-DRB1: Systemic lupus erythematosus (ORPHA:536, occasional)
- HLCS: holocarboxylase synthetase deficiency (OMIM:253270); Holocarboxylase synthetase deficiency (ORPHA:79242, very frequent)
- HMBS: acute intermittent porphyria (autosomal dominant) (OMIM:176000); Acute intermittent porphyria (ORPHA:79276, occasional)
- HMGCL: 3-hydroxy-3-methylglutaric aciduria (ORPHA:20, frequent); 3-hydroxy-3-methylglutaric aciduria (OMIM:246450, 17/34)
- HMGCS2: 3-hydroxy-3-methylglutaryl-CoA synthase deficiency (ORPHA:35701, very frequent); 3-hydroxy-3-methylglutaryl-CoA synthase deficiency (OMIM:605911, 13/14)
- HNF1B: 17q12 microdeletion syndrome (ORPHA:261265, occasional)
- HNF4A: Congenital hyperinsulinism due to HNF4A deficiency (ORPHA:263455, frequent)
- HNRNPH1: neurodevelopmental disorder with craniofacial dysmorphism and skeletal defects (OMIM:620083, 2/7)
- HNRNPH2: intellectual developmental disorder, X-linked, syndromic, Bain type (OMIM:300986, 3/6)
- HNRNPK: Neurodevelopmental disorder-craniofacial dysmorphism-cardiac defect-skeletal anomalies syndrome due to a point mutation (ORPHA:453504, occasional); Neurodevelopmental disorder-craniofacial dysmorphism-cardiac defect-skeletal anomalies syndrome due to 9q21.3 microdeletion (ORPHA:352665, occasional)
- HNRNPR: neurodevelopmental disorder with dysmorphic facies and skeletal and brain abnormalities (OMIM:620073, 3/5)
- HNRNPU: developmental and epileptic encephalopathy, 54 (OMIM:617391)
- HOXA1: HOXA1-related syndrome (OMIM:601536, 5/29)
- HPD: Tyrosinemia type 3 (ORPHA:69723, frequent)
- HPDL: neurodevelopmental disorder with progressive spasticity and brain white matter abnormalities (OMIM:619026, 9/12)
- HPRT1: Lesch-Nyhan syndrome (OMIM:300322, 1/20); Hypoxanthine guanine phosphoribosyltransferase partial deficiency (ORPHA:79233, occasional)
- HRAS: Phakomatosis pigmentokeratotica (ORPHA:2874, very rare); linear nevus sebaceous syndrome (OMIM:163200); Linear nevus sebaceus syndrome (ORPHA:2612, very frequent)
- HS6ST1: Kallmann syndrome (ORPHA:478, occasional)
- HSD17B10: HSD10 disease, neonatal type (ORPHA:391457, very frequent); HSD10 disease, infantile type (ORPHA:391428, frequent); HSD10 mitochondrial disease (OMIM:300438)
- HSD17B4: d-bifunctional protein deficiency (OMIM:261515, 79/85)
- HSPD1: leukodystrophy, hypomyelinating, 4 (OMIM:612233, 6/10)
- HSPG2: 1p36 deletion syndrome (ORPHA:1606, frequent)
- HTRA1: cerebral arteriopathy, autosomal dominant, with subcortical infarcts and leukoencephalopathy, type 2 (OMIM:616779, 1/11)
- HTRA2: 3-methylglutaconic aciduria type 8 (OMIM:617248, 2/5)
- HTT: Huntington disease (ORPHA:399, frequent); Lopes-Maciel-Rodan syndrome (OMIM:617435, very rare); Huntington disease (OMIM:143100); 1 more
- HUWE1: intellectual developmental disorder, X-linked, syndromic, Turner type (OMIM:309590, very rare)
- HYCC1 (hyccin PI4KA lipid kinase complex subunit 1): leukodystrophy, hypomyelinating, 5 (OMIM:610532, 3/10)
- HYLS1: Isolated Joubert syndrome (ORPHA:475, occasional)
- HYMAI: Transient neonatal diabetes mellitus (ORPHA:99886, occasional)
- IARS1: Growth delay-intellectual disability-hepatopathy syndrome (ORPHA:541423, occasional); growth retardation, intellectual developmental disorder, hypotonia, and hepatopathy (OMIM:617093, 1/3)
- IARS2: Leigh syndrome (ORPHA:506, occasional)
- IBA57: Multiple mitochondrial dysfunctions syndrome type 3 (ORPHA:363424, frequent); multiple mitochondrial dysfunctions syndrome 3 (OMIM:615330, very rare)
- IDH2: d-2-hydroxyglutaric aciduria 2 (OMIM:613657); D-2-hydroxyglutaric aciduria (ORPHA:79315, frequent)
- IDS: mucopolysaccharidosis type 2 (OMIM:309900)
- IER3IP1: microcephaly, epilepsy, and diabetes syndrome 1 (OMIM:614231)
- IFIH1: Aicardi-Goutières syndrome (ORPHA:51, frequent); Aicardi-Goutieres syndrome 7 (OMIM:615846, 1/5)
- IFNG: Tuberous sclerosis complex (ORPHA:805, very frequent); tuberous sclerosis 2 (OMIM:613254, 129/130)
- IFNGR1: Behçet disease (ORPHA:117, occasional)
- IFT140: Leber congenital amaurosis (ORPHA:65, frequent); short-rib thoracic dysplasia 9 with or without polydactyly (OMIM:266920, 1/1)
- IFT172: Bardet-Biedl syndrome (ORPHA:110, occasional)
- IFT27 (intraflagellar transport 27): Bardet-Biedl syndrome (ORPHA:110, occasional)
- IFT56: biliary, renal, neurologic, and skeletal syndrome (OMIM:619534, 1/6)
- IFT74 (intraflagellar transport 74): Bardet-Biedl syndrome (ORPHA:110, occasional); Isolated Joubert syndrome (ORPHA:475, occasional)
- IGF2: Silver-Russell syndrome due to an imprinting defect of 11p15 (ORPHA:231140, occasional)
- IGHG1: Systemic lupus erythematosus (ORPHA:536, occasional)
- IKBKG (inhibitor of nuclear factor kappa B kinase regulatory subunit gamma): incontinentia pigmenti (OMIM:308300, 3/11); Incontinentia pigmenti (ORPHA:464, frequent)
- IL10: Behçet disease (ORPHA:117, occasional); Systemic lupus erythematosus (ORPHA:536, occasional)
- IL11RA: craniosynostosis and dental anomalies (OMIM:614188, 1/2)
- IL12A: Behçet disease (ORPHA:117, occasional)
- IL12A-AS1: Behçet disease (ORPHA:117, occasional)
- IL12B (interleukin 12B): Takayasu arteritis (ORPHA:3287, frequent)
- IL17F: Chronic mucocutaneous candidiasis (ORPHA:1334, occasional)
- IL17RA: Chronic mucocutaneous candidiasis (ORPHA:1334, occasional)
- IL17RC: Chronic mucocutaneous candidiasis (ORPHA:1334, occasional)
- IL17RD: Kallmann syndrome (ORPHA:478, occasional)
- IL1RAPL1: intellectual developmental disorder, X-linked 21 (OMIM:300143, 2/5)
- IL23R: Behçet disease (ORPHA:117, occasional)
- IMPDH1: Leber congenital amaurosis (ORPHA:65, frequent)
- INPP4A: neurodevelopmental disorder with growth impairment, quadriparesis, and poor or absent speech (OMIM:621354, 1/14)
- INPP5E: Joubert syndrome with ocular anomaly (ORPHA:220493, occasional); Joubert syndrome with hepatic defect (ORPHA:1454, occasional); Isolated Joubert syndrome (ORPHA:475, occasional)
- INPP5K: muscular dystrophy, congenital, with cataracts and impaired intellectual development (OMIM:617404, 1/12)
- INSR: Hyperinsulinism due to INSR deficiency (ORPHA:263458, frequent)
- INTS1: neurodevelopmental disorder with cataracts, poor growth, and dysmorphic facies (OMIM:618571, 1/8)
- INTS11: neurodevelopmental disorder with motor and language delay, ocular defects, and brain abnormalities (OMIM:620428, 4/4)
- INTS8: neurodevelopmental disorder with cerebellar hypoplasia and spasticity (OMIM:618572, 3/3)
- IQCB1 (IQ motif containing B1): Leber congenital amaurosis (ORPHA:65, frequent)
- IQSEC1: intellectual developmental disorder with short stature and behavioral abnormalities (OMIM:618687, 3/5)
- IQSEC2: intellectual developmental disorder, X-linked 1 (OMIM:309530, 3/13); Severe intellectual disability-progressive postnatal microcephaly-midline stereotypic hand movements syndrome (ORPHA:397933, frequent); Microduplication Xp11.22p11.23 syndrome (ORPHA:217377, frequent)
- IRAK1 (interleukin 1 receptor associated kinase 1): Systemic lupus erythematosus (ORPHA:536, occasional); Pediatric systemic lupus erythematosus (ORPHA:93552, occasional)
- IREB2: neurodegeneration, early-onset, with choreoathetoid movements and microcytic anemia (OMIM:618451)
- IRF2BPL (interferon regulatory factor 2 binding protein like): neurodevelopmental disorder with regression, abnormal movements, loss of speech, and seizures (OMIM:618088, 7/7)
- IRF3: encephalopathy, acute, infection-induced (herpes-specific), susceptibility to, 7 (OMIM:616532, 1/2)
- IRF4: Whipple disease (ORPHA:3452, occasional)
- IRF5: Systemic lupus erythematosus (ORPHA:536, occasional)
- ISCA1: Multiple mitochondrial dysfunctions syndrome type 5 (ORPHA:569274, very frequent); multiple mitochondrial dysfunctions syndrome 5 (OMIM:617613, 2/2)
- ISCA2: Multiple mitochondrial dysfunctions syndrome type 4 (ORPHA:457406, occasional)
- ISG15 (ISG15 ubiquitin like modifier): Mendelian susceptibility to mycobacterial diseases due to complete ISG15 deficiency (OMIM:616126, 3/6)
- ITGAM: Systemic lupus erythematosus (ORPHA:536, occasional)
- ITGAV: immune dysregulation, neurodevelopmental defects, and colitis (OMIM:621375, 1/2)
- ITGB6: Alopecia-intellectual disability syndrome (ORPHA:2850, frequent)
- ITPA: developmental and epileptic encephalopathy, 35 (OMIM:616647, 7/7)
- IVD (isovaleryl-CoA dehydrogenase): Isovaleric acidemia (ORPHA:33, frequent); isovaleric acidemia (OMIM:243500)
- JAK2: Familial thrombocytosis (ORPHA:71493, occasional)
- JAM2: Bilateral striopallidodentate calcinosis (ORPHA:1980, frequent); basal ganglia calcification, idiopathic, 1 (OMIM:213600, 2/8); basal ganglia calcification, idiopathic, 8, autosomal recessive (OMIM:618824, 1/7)
- JAM3: porencephaly-microcephaly-bilateral congenital cataract syndrome (OMIM:613730, 3/3)
- JARID2: developmental delay with variable intellectual disability and dysmorphic facies (OMIM:620098, 3/16)
- JAZF1: Systemic lupus erythematosus (ORPHA:536, occasional)
- JKAMP: neurodevelopmental disorder with seizures and impaired intellectual and language development (OMIM:621533, 5/5)
- JMJD1C: 22q11.2 deletion syndrome (ORPHA:567, occasional)
- KANSL1: Koolen-de Vries syndrome (OMIM:610443, 11/22)
- KARS1: Early-onset progressive leukoencephalopathy-central nervous system calcification-deafness-visual impairment syndrome (ORPHA:3240, frequent); leukoencephalopathy, progressive, infantile-onset, with or without deafness (OMIM:619147, 7/7)
- KAT5: neurodevelopmental disorder with dysmorphic facies, sleep disturbance, and brain abnormalities (OMIM:619103, 3/3)
- KAT6A: KAT6-related intellectual disability-craniofacial anomalies-cardiac defects syndrome (ORPHA:457193, frequent); autosomal dominant intellectual disability-craniofacial anomalies-cardiac defects syndrome (OMIM:616268, 3/5)
- KAT6B: Genitopatellar syndrome (ORPHA:85201, frequent); Blepharophimosis-intellectual disability syndrome, SBBYS type (ORPHA:3047, frequent)
- KAT8: Li-Ghorbani-Weisz-Hubshman syndrome (OMIM:618974, 5/9)
- KATNB1: Lissencephaly syndrome, Norman-Roberts type (ORPHA:89844, frequent); lissencephaly 6 with microcephaly (OMIM:616212, 4/4)
- KATNIP: Isolated Joubert syndrome (ORPHA:475, occasional)
- KCNA1: Early infantile developmental and epileptic encephalopathy (ORPHA:1934, obligate); Hereditary continuous muscle fiber activity (ORPHA:972, occasional); Paroxysmal kinesigenic dyskinesia (ORPHA:98809, occasional)
- KCNA2: Non-specific early-onset epileptic encephalopathy (ORPHA:442835, frequent); developmental and epileptic encephalopathy, 32 (OMIM:616366, 1/1)
- KCNAB2: 1p36 deletion syndrome (ORPHA:1606, frequent)
- KCNB1: Non-specific early-onset epileptic encephalopathy (ORPHA:442835, frequent)
- KCNC2: Non-specific early-onset epileptic encephalopathy (ORPHA:442835, frequent)
- KCNC3: Spinocerebellar ataxia type 13 (ORPHA:98768, very rare)
- KCNE1: Jervell and Lange-Nielsen syndrome (ORPHA:90647, occasional)
- KCNH1: Temple-Baraitser syndrome (ORPHA:420561, frequent); Zimmermann-Laband syndrome 1 (OMIM:135500, 6/6); Zimmermann-Laband syndrome (ORPHA:3473, occasional); 1 more
- KCNH5: Non-specific early-onset epileptic encephalopathy (ORPHA:442835, frequent)
- KCNJ1: Bartter disease type 2 (OMIM:241200)
- KCNJ10: EAST syndrome (ORPHA:199343, very frequent); EAST syndrome (OMIM:612780); Paroxysmal kinesigenic dyskinesia (ORPHA:98809, occasional)
- KCNJ11: Transient neonatal diabetes mellitus (ORPHA:99886, occasional); Autosomal recessive hyperinsulinism due to Kir6.2 deficiency (ORPHA:79644, occasional); DEND syndrome (ORPHA:79134, frequent)
- KCNJ13: Leber congenital amaurosis (ORPHA:65, frequent)
- KCNJ2: Andersen-Tawil syndrome (ORPHA:37553, occasional)
- KCNJ5: Andersen-Tawil syndrome (ORPHA:37553, occasional)
- KCNJ6: Keppen-Lubinsky syndrome (ORPHA:435628, occasional); Keppen-Lubinsky syndrome (OMIM:614098, 1/3)
- KCNN3: Zimmermann-Laband syndrome (ORPHA:3473, occasional)
- KCNQ1: Jervell and Lange-Nielsen syndrome (ORPHA:90647, occasional)
- KCNQ2: Self-limited infantile epilepsy (ORPHA:306, frequent); KCNQ2-related developmental and epileptic encephalopathy (ORPHA:439218, frequent); developmental and epileptic encephalopathy, 7 (OMIM:613720, 1/1)
- KCNQ3: Self-limited infantile epilepsy (ORPHA:306, frequent)
- KCNQ5: intellectual developmental disorder, autosomal dominant 46 (OMIM:617601, 2/4)
- KCNT2: developmental and epileptic encephalopathy, 57 (OMIM:617771, 1/1)
- KDM2B: neurodevelopmental disorder with congenital cardiac defects and variable renal and ocular abnormalities (OMIM:621474, 2/18)
- KDM3B: Diets-Jongmans syndrome (OMIM:618846, 3/15)
- KDM4B: intellectual developmental disorder, autosomal dominant 65 (OMIM:619320, 3/9)
- KDM5A: El Hayek-Chahrour neurodevelopmental disorder (OMIM:620820, 8/9)
- KDM5C: KDM5C-related syndromic X-linked intellectual disability (ORPHA:85279, frequent); intellectual developmental disorder, X-linked, syndromic, Claes-Jensen type (OMIM:300534, 8/35)
